Set: Cystic Fibrosis_Lung_GSE3100
Species: Homo sapiens
Database: Harmonizome dataset GEO Signatures of Differentially Expressed Genes for Diseases
Study: GSE3100
Link: http://www.ncbi.nlm.nih.gov/geo/query/acc.cgi?acc=GSE3100
Set type: disease perturbation
Association: gene-disease associations by differential expression of gene following disease perturbation
Measurement: gene expression by microarray

Increased expression (300):
TMBIM4, CYFIP1, PPP6R1, ZNRF2, SIAH1, CD300LF, TAPBPL, MYBL1, ZNF426, PIK3CD, RAB8B, PAPPA2, LRRTM2, FJX1, PEDS1, TMEM43, USP32, PRKCD, ASPM, USP7, STAM2, CYLD, AMMECR1, CHIC2, ENTREP3,
FMOD, ADGRG5, RPS12, ACTR10, SP110, PHOX2B, LYST, GINS1, SOX21, CTNNA3, GMIP, PIK3CG, GAS7, SLC9A8, WEE2, SEPTIN3, CLCN1, TMEM165, RANBP3L, TCIRG1, ZC3HAV1, IMPACT, LNPEP, N4BP1, FOXK1,
LIME1, BRMS1, ASCL2, DNAJC11, TMEM202, XAF1, NAA20, SLC25A17, RPS18, NINJ1, TEDC1, C3AR1, PARP11, ADORA3, GET1, ATP11B, MYCBP2, RASGRP2, AOAH, NUDT6, MIER2, ATP5F1C, RCHY1, HPS3, PIGX,
AP2A2, ENC1, IL17RC, INCA1, ABCA13, MAN2B1, ASCL1, DLG2, RAPGEF6, RNF213, SLC7A11, E2F8, LHFPL4, PITPNM3, PARP2, RXRA, F9, PLPP2, ABHD18, SDCBP, TTC19, DHX57, SLC25A22, CACNA2D1, PCDHB15,
ATF7IP2, ACSL6, USP3, QRICH1, C8A, HTR7, LYN, TMEM214, RBL1, CBFA2T2, ONECUT2, LHX9, SETD5, SVEP1, ANKRD17, AGPS, RNF114, RHBDF1, LOC81691, BORA, RNF220, POU2F2, TMEM248, LAX1, OAS3,
TNFAIP3, PHLDB1, PCDH15, RINL, MTOR, PLXNC1, GPATCH2, SF3B3, RAB3IL1, AVL9, RTTN, GCNT2, MMEL1, ANKFY1, NCAPG, LPCAT2, GPCPD1, TTI2, ARHGEF9, CES5A, FKBP15, ECT2, MAD2L1, UBE2T, EPS15,
ABI3, NADSYN1, ATP8B2, GRAMD2B, IL10, IL1RAP, GPR135, LRRTM3, NLRC3, SMCHD1, DNAAF5, TJAP1, CDKN2D, INPP5B, MAN1C1, SH3GL1, ZNF318, RIMBP2, SLC4A10, VPS13B, STARD5, SLFN12L, BTBD9, RRM1, EPS15L1,
OASL, RNF31, LINS1, SLC6A9, UBE2W, KLF17, TCEA2, TRIR, HPGDS, NUP155, BNIP2, PDPR, ATG13, TTK, EXOC3, GFRA4, GALNT1, GPC3, NRBP1, NTAN1, XPO5, RPS4Y1, LZTS2, KCNMA1, DQX1,
SOCS1, TBX3, FRS2, AP1M1, WIPF1, KRT31, ATXN7L3, C14orf93, TOPBP1, DCTD, PIK3R5, SDHAF3, LSM3, KCTD15, PCDHB7, GPR101, TMEM127, RAB37, COL23A1, MTPAP, ZBTB25, RPUSD2, ANO9, PREB, KIF20B,
TP53, SDAD1, PLCD4, EIF2AK1, LRRC49, SAMHD1, BRD8, ZFAND6, GPR22, TREM2, AAK1, CELF4, ACOD1, GAS6, ACP2, BIRC2, PCYT1A, ZBTB42, PLAGL2, RAF1, NFXL1, ATAD1, TAF1D, DERA, AP1G1,
INO80C, DOCK10, IQGAP1, COPS3, RFC3, CLNK, C2orf72, CAPN5, NSF, VPS13D, PCDH8, TEX13B, DHX32, PIM1, CXXC4, XKR5, CATSPERQ, COL6A2, WNT9A, KLHDC3, SBF2, MED1, HS6ST2, STAT3, JPT1,
MED30, RFX2, SNX5, RACGAP1, CDH18, NUF2, OLFM3, CDON, NKAIN1, CD40, GTPBP2, MIIP, ELAVL2, VIM, GET4, MCUB, VPS13A, LIPF, NCOA3, RETREG3, GALNT13, G6PD, CSMD2, SEPTIN6, ARPC1B

Decreased expression (300):
ATP1B3, GSN, SLC38A9, TSPAN7, PBX4, SCRN2, NAA38, REPIN1, BCAS2, B3GALT1, CAV1, YWHAE, MYL12A, RDH16, COPS8, BRWD1, RPS24, RAB14, AGPAT4, AK5, ARF4, ATP5PF, PEBP4, ELOVL5, LOC102723899,
IGDCC4, CHRNE, RRAGD, TMEM98, UQCC4, MSH6, XPOT, PPP2R2C, ELFN2, UBE2Z, FBXO41, CADM1, ZBTB26, SPAM1, ACLY, DCLK1, HABP4, KCTD3, ILKAP, EIF4G2, PSMC5, C9orf78, CDH4, OPHN1, SLC7A14,
PHLPP1, RDX, RAB2A, ARL3, TMEM63B, VTI1B, GDI2, STX12, ZHX1, CX3CL1, ZW10, TEX56P, LRRC39, PDE1C, GLE1, STAR, MARS2, RWDD4, OGDH, GOLGA7, PRDX1, XPO7, CRHBP, OXCT1, UBE2S,
KCNA4, CD36, SYT7, WWC1, MICOS10, MINK1, FAM171A1, FAM117B, ATP6V1A, TMEM176A, RNMT, OTOS, KPNA6, SNORC, ATP6AP2, ATP6AP1, DLX5, NF2, FMO1, ATRNL1, TAS1R3, DNAAF10, DPP10, RNF185, WDR54,
DNAJA3, KCNA1, SELENOP, NLK, RORB, GABRB2, C7orf25, RIMKLB, PDE7B, RNF7, KDM4D, SNRPD3, DMC1, ARL1, PAX7, OR51B6, RALBP1, LMBRD1, AR, FOLR1, PTX3, DLGAP1, SOX5, TSSK2, MRPL51,
GRID2, TOMM7, ZNF385B, SORCS1, LCN9, PDZD9, GDAP1, TOMM22, EXOC3L2, CDKN2AIP, PLCZ1, LRRIQ3, SREBF2, HDAC2, RAN, CD164L2, MRPS21, POU4F1, HMGN1, SCGB1A1, THAP12, CNBP, PAIP2, TELO2, OTOA,
PCDH10, AARS2, TAOK2, MPV17, ATXN7L3B, RAB30, ADRA2A, NKX2-4, MAN2B2, POLB, CYP3A5, CDK16, UBE2D1, PDAP1, HEXA, MSH4, RANGRF, DCC, CFAP298, EIF2B5, MRPL21, TRPM3, CAGE1, BRD3, SKAP2,
CYP11A1, TMEM109, ZNF275, ADI1, ABCC12, SPMAP1, ZDHHC6, PAICS, GABARAPL1, HOXA7, CHMP2B, VCPIP1, UBE2L3, SPOCK3, H2AJ, NFATC4, ING3, SFTPD, COQ10A, PAIP1, KPNA7, CACNG2, RNF215, FRAT1, RPL24,
ATG2B, GC, FGD4, ZFHX4, ACVR1, SIPA1L3, GPT, SCRN1, PTDSS2, LARS2, CDC5L, APCS, MTA1, GPR37, PPP2R5E, ARPC1A, ACSL5, GABPB1, DPYSL4, CHRM1, C1D, ACYP1, HSPA14, IGF2BP3, TIMM9,
C16orf90, SAP18, GRM2, LYPD6, USP36, STXBP5L, CAT, LRP3, DOK5, DRD1, MON2, CALCOCO1, GHRH, SLC17A1, YIPF5, FUCA2, UQCRB, TBL3, DPEP3, EI24, JTB, FZD8, SF3A1, QRSL1, GDF9,
HTRA1, PKLR, ESM1, GRAP, PON2, SCARB1, KCNJ1, MFN1, MPC2, TMCO1, METTL2A, IMPA1, TXNL1, NUP50, DDX27, GPR150, POMGNT1, FMO5, CLIP2, NEXMIF, FAM131B, PURA, SETD6, ENOX2, TMOD3,
EEF1G, PDE4A, ATP5PB, NXPH2, PABPN1L, IGSF3, LGR4, CCNI, ACTB, TENM3, VAMP5, CADM4, LRRC52, C17orf100, SOD1, HPD, ANGPT4, ARX, OTC, PPARD, TMEM167B, CTTNBP2, DEPTOR, GKN1, LCT
